Organism: Homo sapiens
Source: DGIdb

Targets (4):
- CYP1A2 (cytochrome P450 family 1 subfamily A member 2): DTC
- CYP2C19 (cytochrome P450 family 2 subfamily C member 19): DTC
- CYP2D6 (cytochrome P450 family 2 subfamily D member 6 (gene/pseudogene)): DTC
- CYP3A4 (cytochrome P450 family 3 subfamily A member 4): DTC

Compound: NSC-24047
